3'-5' DNA helicase activity (GO:0043138)
Drosophila melanogaster, FlyEnrichr library GO Molecular Function 2018

Set type: genes annotated to a Gene Ontology molecular function

Genes (21):
- Mcm7 (Minichromosome maintenance 7)
- Psf3 (Partner of Sld Five 3)
- Ino80 (INO80 complex subunit)
- Mcm5 (Minichromosome maintenance 5)
- Fancm (Fanconi anemia group M helicase)
- Cdc45 (Cell division cycle 45)
- Mcm6 (Minichromosome maintenance 6)
- Mcm3 (Minichromosome maintenance 3)
- Mcm2 (Minichromosome maintenance 2)
- Psf1 (Partner of Sld Five 1)
- Sld5 (Sld5)
- hay (haywire)
- Arp8 (Actin-related protein 8)
- Psf2 (Partner of Sld Five 2)
- RecQ5 (RecQ5 helicase)
- Blm (Bloom syndrome helicase)
- obe (obelus)
- Arp5 (Actin-related protein 5)
- dpa (disc proliferation abnormal)
- mle (maleless)
- RecQ4 (RecQ4 helicase)
